Organism: Saccharomyces cerevisiae S288C
Source: Saccharomyces Genome Database phenotype annotations

Genes whose perturbation gives this phenotype (2):
- CAK1 (cyclin-dependent protein kinase-activating kinase CAK1): overexpression, classical genetics, permissive temperature (26°C), displays wt morphology at the permissive temperature when cak1-17 is present at high copy number, in PMID:9135146
- YNK1 (nucleoside diphosphate kinase): null, classical genetics PMID:8392963

Phenotype: cellular morphology: normal
The size or shape of cells.
